# UDP-glucuronate biosynthetic process

Organism: Mus musculus
Source: Gene Ontology annotations
Aspect: biological process
Evidence codes: IEA electronic annotation; ISO sequence orthology; ISS sequence or structural similarity

The chemical reactions and pathways resulting in the formation of UDP-glucuronate, a substance composed of glucuronic acid in glycosidic linkage with uridine diphosphate.

Genes annotated directly (1):
- Ugdh (UDP-glucose dehydrogenase): involved in, ISS; IEA; ISO

Identifier: GO:0006065
Synonyms: UDP-glucuronate anabolism; UDP-glucuronate biosynthesis; UDP-glucuronate formation; UDP-glucuronate synthesis
Parent terms: is a nucleotide-sugar biosynthetic process; is a carboxylic acid biosynthetic process; is a UDP-glucuronate metabolic process
